Organism: Homo sapiens
Source: DisGeNET, all sources
Class: Disease or Syndrome

Score below 0.1, mostly text-mined (19):
- TRBV20OR9-2 (T cell receptor beta variable 20/OR9-2 (non-functional))
- CCR5 (C-C motif chemokine receptor 5)
- CTLA4 (cytotoxic T-lymphocyte associated protein 4)
- FLI1 (Fli-1 proto-oncogene, ETS transcription factor)
- HLA-A (major histocompatibility complex, class I, A)
- HLA-B (major histocompatibility complex, class I, B)
- HLA-C (major histocompatibility complex, class I, C)
- HLA-DRB1 (major histocompatibility complex, class II, DR beta 1)
- IFNG (interferon gamma)
- IL6 (interleukin 6)
- CXCL8 (C-X-C motif chemokine ligand 8)
- IL10 (interleukin 10)
- LTA (lymphotoxin alpha)
- MMP1 (matrix metallopeptidase 1)
- TNF (tumor necrosis factor)
- FST (follistatin)
- B3GAT1 (beta-1,3-glucuronyltransferase 1)
- LMLN (leishmanolysin like peptidase)
- RBM45 (RNA binding motif protein 45)

Disease: American cutaneous leishmaniasis
UMLS: C3495436
